Organism: Homo sapiens
Source: Enrichr library Virus-Host PPI P-HIPSTer 2020
Set type: human proteins that interact, or are predicted to interact, with a virus or viral protein
Resource: http://phipster.org/

Genes (38):
UBC, STAT3, YWHAG, EZR, BRCA1, HSPA4, CDK2, PKM, ATM, YWHAH, BAG3, EP300, GRB2, TP53, ESR1, SQSTM1, NPM1, YWHAE, CD8A, YWHAQ, VARS1, GSK3B, BAG6, HTT, FN1,
SRPK2, CSNK2A1, TRIB3, SRC, TUBB, ELAVL1, SMAD3, UBD, APP, MSN, SFN, YWHAB, YWHAZ

Set: HBV genotype C polymerase (gene: P)
